Disease: ALAD-Deficiency Porphyria
Species: Homo sapiens
Database: Rat Genome Database disease ontology annotations
Identifier: DOID:9006693
Synonyms: acute hepatic porphyria; ADP; ALAD Deficiency; ALA-dehydratase deficient porphyria; ALAD porphyria; ALAD-RELATED CONDITION
Parent terms: is a acute porphyria; is a Hepatic Porphyrias
Evidence codes: EXP inferred from experiment; IAGP association of genotype and phenotype; ISO sequence orthology

Genes annotated directly (2):
- G6PD (glucose-6-phosphate dehydrogenase): ISO PMID:23390166
- ALAD (aminolevulinate dehydratase): EXP from CTD; IAGP from ClinVar; IAGP from ClinVar PMID:10519994; 4 more | susceptibility, IAGP from OMIM
